Organism: Candida dubliniensis CD36
Source: Gene Ontology annotations
Aspect: molecular function
Evidence codes: IEA electronic annotation

Genes annotated directly (1):
- CD36_63610 (uncharacterized protein): enables, IEA

GO term: mRNA 3'-UTR AU-rich region binding
Binding to a region containing frequent adenine and uridine bases within the 3' untranslated region of a mRNA molecule or in pre-mRNA intron. The ARE-binding element consensus is UUAUUUAUU. ARE-binding proteins control the stability and/or translation of mRNAs.
Identifier: GO:0035925
Synonyms: adenylate/uridylate-rich element binding; mRNA 3'-UTR adenylate/uridylate-rich element binding
Parent terms: is a mRNA 3'-UTR binding
